Organism: Homo sapiens
Source: TFLink, small- and large-scale evidence

Targets (1):
- IFNB1 (interferon beta 1)

Transcription factor: NFKBIB (NFKB inhibitor beta)
